# PMC4521181-oncsis201520x8.pdf-10-ARHGAP35 ARHGAP35

Organism: Homo sapiens
Source: Enrichr library Rummagene transcription factors
Set type: gene sets mined from supplementary tables of open-access papers
Resource: https://rummagene.com/

Genes (78):
- ACKR3 (atypical chemokine receptor 3)
- ACOX2 (acyl-CoA oxidase 2)
- ACTN1 (actinin alpha 1)
- AFAP1L2 (actin filament associated protein 1 like 2)
- AKT3 (AKT serine/threonine kinase 3)
- AR (androgen receptor)
- ARHGEF4 (Rho guanine nucleotide exchange factor 4)
- ATAD1 (ATPase family AAA domain containing 1)
- ATN1 (atrophin 1)
- BGN (biglycan)
- CBFB (core-binding factor subunit beta)
- CCDC80 (coiled-coil domain containing 80)
- CHD3 (chromodomain helicase DNA binding protein 3)
- COL12A1 (collagen type XII alpha 1 chain)
- COL16A1 (collagen type XVI alpha 1 chain)
- COL1A1 (collagen type I alpha 1 chain)
- COL4A2 (collagen type IV alpha 2 chain)
- CTDNEP1 (CTD nuclear envelope phosphatase 1)
- DUSP5 (dual specificity phosphatase 5)
- ELK1 (ETS transcription factor ELK1)
- ETV1 (ETS variant transcription factor 1)
- FAR2 (fatty acyl-CoA reductase 2)
- FGF9 (fibroblast growth factor 9)
- GIGYF2 (GRB10 interacting GYF protein 2)
- GOSR1 (golgi SNAP receptor complex member 1)
- GPR87 (G protein-coupled receptor 87)
- GSTT2 (glutathione S-transferase theta 2 (gene/pseudogene))
- GSTT2B (glutathione S-transferase theta 2B)
- HOXB5 (homeobox B5)
- HSP90B1 (heat shock protein 90 beta family member 1)
- HSP90B2P (heat shock protein 90 beta family member 2, pseudogene)
- IMPA2 (inositol monophosphatase 2)
- ITCH (itchy E3 ubiquitin protein ligase)
- JMJD1C (jumonji domain containing 1C)
- KCNJ8 (potassium inwardly rectifying channel subfamily J member 8)
- KCNMB4 (potassium calcium-activated channel subfamily M regulatory beta subunit 4)
- KRT76 (keratin 76)
- LRP2BP (LRP2 binding protein)
- MCMBP (minichromosome maintenance complex binding protein)
- MYH8 (myosin heavy chain 8)
- MYO9B (myosin IXB)
- MYRIP (myosin VIIA and Rab interacting protein)
- NFRKB (nuclear factor related to kappaB binding protein)
- ORC4 (origin recognition complex subunit 4)
- PATL1 (PAT1 homolog 1, processing body mRNA decay factor)
- PDGFB (platelet derived growth factor subunit B)
- PDS5B (PDS5 cohesin associated factor B)
- PLCG1 (phospholipase C gamma 1)
- PLSCR4 (phospholipid scramblase 4)
- PLXDC1 (plexin domain containing 1)
- PRRC2A (proline rich coiled-coil 2A)
- QSER1 (glutamine and serine rich 1)
- RBPMS2 (RNA binding protein, mRNA processing factor 2)
- RELA (RELA proto-oncogene, NF-kB subunit)
- RFC3 (replication factor C subunit 3)
- ROBO1 (roundabout guidance receptor 1)
- RPTOR (regulatory associated protein of MTOR complex 1)
- SALL2 (spalt like transcription factor 2)
- SCARA3 (scavenger receptor class A member 3)
- SF3B1 (splicing factor 3b subunit 1)
- SFPQ (splicing factor proline and glutamine rich)
- SGPL1 (sphingosine-1-phosphate lyase 1)
- SHISAL1 (shisa like 1)
- SLC25A28 (solute carrier family 25 member 28)
- SLC38A10 (solute carrier family 38 member 10)
- SMS (spermine synthase)
- SP5 (Sp5 transcription factor)
- TAOK1 (TAO kinase 1)
- TET1 (tet methylcytosine dioxygenase 1)
- TNS1 (tensin 1)
- TRIM37 (tripartite motif containing 37)
- ULK4 (unc-51 like kinase 4)
- USH1C (USH1 protein network component harmonin)
- ZDHHC8 (zDHHC palmitoyltransferase 8)
- ZFAND6 (zinc finger AN1-type containing 6)
- ZFR (zinc finger RNA binding protein)
- ZNF469 (zinc finger protein 469)
- ZNRF3 (zinc and ring finger 3)

Study: PMC4521181
